Organism: Homo sapiens
Source: Enrichr library PFOCR Pathways 2023
Set type: genes read from a pathway figure of a published paper
Resource: https://pfocr.wikipathways.org/

Genes (56):
ZNF708, CCL11, BTG2, ZNF417, MDM2, PRCP, LRP8, TPM4, SASH3, XIAP, NDRG1, REL, ZNF394, STAT3, MAZ, SESN3, MNT, ANKRD23, GPI, TFRC, SRP19, TEAD2, TERF1, SLC39A1, ZNF329,
PIGQ, ACVRL1, EPHB4, NONO, PIM2, FMNL3, GSK3B, WIPF3, LCOR, ARHGDIA, TPM3, ZFP329, NGFR, LDLR, ZFP36L1, WNT7B, TNFRSF13C, ANP32E, E2F2, NEK4, PSD4, KMT2D, SAMD4B, MSN, TXNIP,
DIP2A, SOCS7, SCML2, PEAK1, FOXC1, XRCC3

Gene list: PMC6876322 F4
Study: PMC6876322
